PI(20:1(11Z)/20:4(8Z,11Z,14Z,17Z))
Homo sapiens, Harmonizome dataset HMDB Metabolites of Enzymes

Link: http://www.hmdb.ca/metabolites/HMDB09874
Set type: metabolite
Association: protein-metabolite associations by manual literature curation
Measurement: association by literature curation

Genes (80):
PLCB2, ATP8A1, PIGX, PTDSS2, PREX1, PLSCR5, PIP4P2, PLCXD1, PIK3CD, PLSCR3, PIGL, PLCH1, PLCXD2, PIP4P1, PIGH, PLCB1, PLCZ1, INPP5D, CAVIN2, ATP11A, PIGV, PLSCR4, ATP8B1, PIK3CA, ASAP1,
PIK3CB, PITPNM1, PIGB, PIGF, PIK3C3, PIGO, PLEKHA8, ATP8A2, PLCXD3, PIGT, PIGA, PIGN, PITPNM2, ATP10D, TPTE2, PITPNC1, ATP9A, PTDSS1, INPPL1, PLCE1, PIGQ, PIGW, PLA1A, ATP10B, PIGS,
PITPNB, PIGY, ATP8B4, PIGU, PTEN, PLCG2, PIGG, ATP11B, ACAP1, ATP8B3, PISD, PLCD4, PLSCR1, ATP8B2, PLCB3, PITPNA, PLCG1, PLCD3, PLCH2, PLCB4, PLTP, PLSCR2, PITPNM3, PLCD1, ATP11C,
PIGC, ATP10A, PIGM, PIK3CG, PIGZ
